Gene list: hbsag
Species: Homo sapiens
Database: Harmonizome dataset GeneRIF Biological Term Annotations
Set type: biological term
Association: gene-biological term associations from literature-supported statements describing functions of genes
Measurement: association by literature curation

Genes (32):
- PTGS2 (prostaglandin-endoperoxide synthase 2)
- HLA-DPA1 (major histocompatibility complex, class II, DP alpha 1)
- CADM2 (cell adhesion molecule 2)
- CD274 (CD274 molecule)
- APOE (apolipoprotein E)
- ERCC2 (ERCC excision repair 2, TFIIH core complex helicase subunit)
- HSPA5 (heat shock protein family A (Hsp70) member 5)
- MIF (macrophage migration inhibitory factor)
- APOBEC3G (apolipoprotein B mRNA editing enzyme catalytic subunit 3G)
- MRC1 (mannose receptor C-type 1)
- APOH (apolipoprotein H)
- HLA-DPB1 (major histocompatibility complex, class II, DP beta 1)
- PIK3CA (phosphatidylinositol-4,5-bisphosphate 3-kinase catalytic subunit alpha)
- ASGR1 (asialoglycoprotein receptor 1)
- CD40 (CD40 molecule)
- SRC (SRC proto-oncogene, non-receptor tyrosine kinase)
- HLA-A (major histocompatibility complex, class I, A)
- PROM1 (prominin 1)
- TIA1 (TIA1 cytotoxic granule associated RNA binding protein)
- CD14 (CD14 molecule)
- AKT1 (AKT serine/threonine kinase 1)
- IFNL3 (interferon lambda 3)
- CIITA (class II major histocompatibility complex transactivator)
- MBL2 (mannose binding lectin 2)
- FN1 (fibronectin 1)
- CYP1A2 (cytochrome P450 family 1 subfamily A member 2)
- AFP (alpha fetoprotein)
- IL12A (interleukin 12A)
- IL18 (interleukin 18)
- SOCS1 (suppressor of cytokine signaling 1)
- TGFA (transforming growth factor alpha)
- HLA-B (major histocompatibility complex, class I, B)
